# benzoate-CoA ligase activity (GO:0018858)

Organism: Homo sapiens
Source: miEAA, GO Annotations indirect mature

microRNAs (63):
- hsa-miR-218-2-3p
- hsa-miR-548ar-5p
- hsa-miR-6844
- hsa-miR-6812-3p
- hsa-miR-548ay-5p
- hsa-miR-6873-3p
- hsa-miR-6895-3p
- hsa-miR-548b-5p
- hsa-miR-4742-3p
- hsa-miR-6847-5p
- hsa-miR-18a-3p
- hsa-miR-8055
- hsa-miR-548av-5p
- hsa-miR-548j-5p
- hsa-miR-548y
- hsa-miR-6807-5p
- hsa-miR-548a-5p
- hsa-miR-526b-5p
- hsa-miR-3184-3p
- hsa-miR-6817-3p
- hsa-miR-548bb-5p
- hsa-miR-548i
- hsa-miR-6758-3p
- hsa-miR-548ak
- hsa-miR-5692c
- hsa-miR-4320
- hsa-miR-8054
- hsa-let-7g-3p
- hsa-let-7a-2-3p
- hsa-miR-6818-3p
- hsa-miR-3191-5p
- hsa-miR-548l
- hsa-miR-548d-5p
- hsa-miR-593-3p
- hsa-miR-6888-3p
- hsa-miR-548ae-5p
- hsa-miR-335-5p
- hsa-miR-5692b
- hsa-miR-548aq-5p
- hsa-miR-3177-5p
- hsa-miR-6867-5p
- hsa-miR-548k
- hsa-miR-374a-5p
- hsa-miR-5571-5p
- hsa-miR-216b-5p
- hsa-miR-574-5p
- hsa-miR-369-3p
- hsa-miR-548au-5p
- hsa-miR-548o-5p
- hsa-miR-3615
- hsa-miR-4797-5p
- hsa-miR-548as-5p
- hsa-miR-374b-5p
- hsa-miR-7110-3p
- hsa-miR-548h-5p
- hsa-miR-548w
- hsa-miR-548am-5p
- hsa-miR-3120-5p
- hsa-miR-548ab
- hsa-miR-548ap-5p
- hsa-miR-548c-5p
- hsa-miR-548ad-5p
- hsa-miR-559
